Transcription factor: NAC020 (AT1G54330) (part 2 of 3)
Species: Arabidopsis thaliana
Database: AGRIS AtRegNet

DAP-seq targets, PMID 27203113, continued:
BCAT-2, AT5G56400, GTE7, CYP76C4, AT5G13350, AT2G23830, FBA2, CYCB1;4, AT4G00750, AT4G16920, AT1G32780, AT1G61600, AT5G44568, LAG13, ADC2, AT1G14686, AT1G66250, AT2G34910, AT1G44830, AT4G16870, CYCH;1, AT4G02170, CLE1, AT1G21340, BGLU41,
AT3G60075, ARI16, AT5G03435, AT1G02020, PGP10, AT1G66450, UXS5, PHOS32, AT4G08360, AT2G04810, AT1G53530, AT4G12432, AT4G33590, AT2G46493, AT1G07025, NBP35, AT1G03050, SGB1, ARF9, P4H5, AT5G53260, AT4G37510, AT1G27285, EIF2, AT5G43150,
SAMBA, LAC3, SK21, CYP709B1, AT1G15670, AT2G44360, GORK, CRR41, AT3G45460, AT5G06790, AT1G20795, YLS5, AT5G47790, AT1G27710, AT3G56280, TBL38, PDH-E1 ALPHA, DG1, LHB1B1, AT1G11070, AT3G51760, AT1G71710, AT5G25430, AT2G25500, SCPL34,
AT1G23270, AT3G10540, FUT5, AT5G38100, AT2G03500, CXIP1, AT2G35585, AT2G42930, RKL1, FRO5, AT1G50732, NAC041, AT5G59690, MIR406, AT1G33890, TPR14, AT4G06569, AT1G20530, AT1G06860, NAC047, NIK2, AT3G23270, AT5G10620, CYP86C2, AT2G03980,
ABCG8, UGT84B1, AT2G45910, SMAP2, UBC5, AT3G07280, AT3G27860, VDD, AT4G18090, AT1G62130, AT1G12080, CYP707A3, AT5G29577, AT1G13670, BGLU47, AAP1, AT3G17845, AT5G44418, BGLU28, CIPK13, AT4G29090, NCED6, AT3G02650, TT10, SVL5,
ELF7, AT1G77010, AT5G56460, ZIP10, AT4G09440, AT1G33700, RPS6, PHT1;4, AT1G27930, AT3G47080, CYP86A4, MYB6, AT2G25310, IDL3, AAP4, AT5G05880, AT1G20810, MIR837, AT3G48830, RABA5a, MIR842, AT5G55440, AT4G29610, AT2G18193, AT2G16586,
AT2G38520, AT1G72640, GLIP6, IDL4, APL, ABCG15, AT3G46850, PAP13, AT1G48422, PGSIP2, AT2G19310, scpl18, MYB72, HR4, AT1G33813, AT1G72131, AT3G22720, AT5G04780, PAP1, AT5G61720, GXM2, DGR1, AT5G35926, AT4G27660, IGMT5,
AGL86, AT2G18540, bZIP75, PUM22, AT3G56880, D27, LCR2, TOPP6, AT5G36210, AT1G66130, AT1G68845, CRF9, SGR2, SCRL9, AT1G05577, AT2G20970, AT3G06460, AT5G64343, XIC, DAR3, BIR6, AT5G57960, AT2G21220, AT2G15900, XRCC2,
AT1G66930, CIPK17, AT1G26800, VTE5, AT4G25635, AT1G49900, AT1G30755, UGT71C2, DJ1A, AT2G14500, AT3G06280, AT4G25020, AT1G30940, AT5G59190, AT2G27410, AT1G03990, AT5G25420, AT2G30600, RD19, ESK1, PIFI, SEU, AT5G52690, AT4G39610, BAM5,
MEB1, AT2G38365, AT1G07190, sks12, AT3G43750, RAB28, AT2G22335, NAC085, AT5G39460, RHD6, AT5G49610, CIPK4, AT2G28770, AT4G16935, XTH20, RBL4, AT2G37910, AT4G15050, AT5G19850, PDAT, DGAT3, AT3G13040, Iqd4, AT1G11850, GA2OX4,
SDF2, AT3G54130, AT2G42450, AGL99, GPAT6, CW7, EPR1, AT4G20100, AT2G37150, AT3G51410, AT1G80320, AT1G53023, ChiC, AT4G38540, AT3G07830, AT3G28270, AT3G03670, AT3G45120, EICBP.B, AT3G50390, PUP19, AT2G45340, AT5G61560, AT2G04820, AT3G21340,
AT1G68620, CYP71B13, WRKY25, AT5G28463, PRA1.B3, AT4G05583, AT4G02630, FAH1, AT1G29025, AT1G28100, AT3G50010, AT5G44345, AT5G64490, AT1G30790, CHX14, AT1G26900, AT3G21080, AT3G47190, AT4G04170, AT3G24450, AT4G13180, AT4G04380, LAC7, AT5G16100, AT1G15560,
PUM8, CYP710A3, CYP76C2, AT3G13430, AT2G45720, AT1G62290, AT5G22080, AT5G24180, AT3G26930, GAMMA-TIP, AT1G53430, AT3G03960, GPAT8, PRX52, AT5G53960, AT4G06522, BBX10, AT3G60966, RLP20, JAL23, SS3, ELF8, AT2G17010, AT2G28507, AT1G30750,
AT5G19640, SARD1, AT1G03070, AT5G14980, AT1G63010, AT3G22920, AT1G12470, AT1G05990, AT3G42900, AT3G13830, AT4G20190, PUB25, AT3G17280, AT5G57170, GRP9, AT2G26440, AT1G70750, HMA5, AT2G31862, PUB22, AT2G15120, EDA18, AT3G29783, AT5G41761, RFR1,
AT3G56180, AT4G14990, AT5G07140, AT4G09455, AGF1, AT5G28776, AT1G19530, PMI1, AT5G40590, THA1, CLL1, BZIP49, AT1G62660, ABCG17, AT1G69190, AT2G18140, AT5G11410, ATI1, AT5G10590, AT5G31702, AT4G08610, AT1G02460, OBE2, AT5G21950, UFO,
AT1G60380, AT3G47540, AT3G30714, AT1G30190, AT5G44400, AT2G25735, AT2G01440, AT5G61350, AGL6, AT5G22180, CYP86C3, AT2G31560, AT2G30300, AT1G06265, AT3G28510, RHS19, AT5G27310, AT3G21710, AT4G14226, AT4G12930, AT4G05632, CYP714A2, AT3G06125, AL3, AT3G42090,
AT4G28460, AT2G33780, AT2G19410, AT3G30705, AT1G34530, AT1G56400, AT1G10890, AT1G53330, MEE14, MIR858a, LOG5, AT3G62850, AT3G56580, AT3G29779, AT5G16360, UGT87A2, AT5G49640, AT1G56090, AT5G02090, AT2G01780, CIPK21, D6PK, AT2G41610, AT3G49305, YUC11,
AT4G10430, AT4G13860, ORP1A, AT4G10530, AT5G36160, ERL1, AT2G30060, DIS1, SAUR26, GLR3.4, AT3G59580, AMT1;4, PKT4, AT3G47940, AT5G28210, HDA9, CBL6, AT2G02900, NAC094, LUT2, IOS1, AT5G40680, AT3G58420, AT4G09452, CPK26,
FYPP1, MIPS1, AT4G37080, AT5G25102, AT3G01324, AT5G32925, AL7, AT3G29300, AT1G49032, AT4G17150, OFP14, CYP702A7P, AT5G67090, AT4G08053, AT2G25460, AT1G46840, AT5G17010, ABCG33, AT3G20966, AT2G15840, CPL2, AT2G16460, AT5G06970, GLR2.9, AT3G29800,
AT5G12890, AT1G75460, AT2G01220, AT1G58040, CAX5, AT1G73340, AT3G19460, AT2G34030, AT1G76630, AT4G27640, TBL4, AT1G62420, AT4G17080, AT1G21350, AT2G23690, CHX25, AT1G02540, BLH5, CYP96A3, AT4G30662, AT5G37210, CIP4, BRL2, AT5G39910, NET1C,
AT3G25600, SIM, AT5G67640, LCR60, AT3G05470, LRL3, DRH1, MEB2, CCP1, MO1, AT2G42300, AT2G30505, AT2G33430, CYP705A9, AT1G26640, AT1G76460, AT2G05600, AT3G19610, AT5G19700, AT3G47330, BLH4, AT1G62981, STY1, AT3G43580, AT4G16200,
AT3G25485, NAC6, PMEPCRF, AT4G23340, SPT, LTP12, AAP2, AT2G36355, NIT2, AT5G60350, AT4G13918, AT3G11385, AIR3, AT4G36770, AT5G07215, AT5G02180, SNL5, AT2G16710, AT1G64910, TBL2, UF3GT, AT1G72130, SSP, AT2G13460, AT5G28870,
AT5G60700, IMS1, AT2G34270, TRFL4, AT3G23172, AT1G63720, AT1G43040, AT4G12200, AT1G55604, AT1G66820, XTH33, VSR7, AT1G23240, AT4G05494, AT3G02590, AT3G46870, AT5G10530, AT3G57840, AT2G41445, AT5G43175, AT4G08351, AT1G33440, ABCA5, AT2G26490, AT1G18960,
AT1G27290, AT1G33530, CYSA, ACOS5, FNR1, AT3G51325, AT3G08870, AT5G17340, AT1G18382, AT2G01900, FAB1, NAP, AT2G40420, CYP71B6, AT5G24775, AT5G01250, PLDP2, AT1G28600, PHT1;7, AT3G53190, AT5G44440, AT4G17260, AT2G16220, AT2G13274, AT3G55650,
AT5G12100, AT2G15128, AT1G14940, AT5G66790, ATXR6, MYB98, AT5G60060, AT5G14440, MT1B, AT3G51190, AT5G57345, LURP1, AOP3, UBP18, AT1G19540, GT2, CRK41, WRKY6, AT4G20080, AT1G17620, ATPC1, AT3G03405, CIPK3, AT1G73480, BGLU1,
AT1G54280, GSTU23, SKIP3, SFH3, AT1G66870, SMG7, DOF2, AT4G00200, AT3G59450, AGP3, AT4G10596, UBC16, AT4G28140, UCNL, AT4G17908, AT4G06700, AT3G58920, scpl30, AT4G10507, RLP36, AT1G28000, AT2G48030, AT5G13970, AT2G32550, AT2G24510,
FAR6, AT3G16800, AT5G25360, EMS1, AT4G16810, NDB1, AT1G68780, EBS3, AT3G17080, AT3G20541, AT2G36700, AT2G28490, AT5G49301, ABCG23, AT4G25090, AT1G12870, AT1G75710, AT5G51105, AT3G54940, AT5G59110, CPZ, AT2G45840, AT3G05220, AT2G40910, AT3G45510,
U3D, MYB39, AT1G48490, AT5G28470, AT1G69990, AT2G41473, AT1G01320, RALF23, AT2G02720, GSTU20, AT2G20360, AT3G04660, HOS3-1, GPX8, KLCR2, CCR3, PUM14, MSL5, BAN, AT1G48870, AT1G19835, AT5G35960, AT3G02100, NIP5;1, ARAC5,
PRA1.G2, PUB19, RUG1, AT3G50376, EC1.2, FLS2, AT3G30214, IQD13, AT1G47610, AT5G53570, AT5G02570, bHLH071, AT1G31430, AT3G10590, AT4G37560, NLA, SHT, AT3G33193, AT1G52415, AT1G80960, ACO2, AT5G42050, ERD3, CYP71B12, AT2G42520,
AT1G78820, AT1G33900, AT1G48510, DUF7, AT5G33350, AT5G25260, SRFR1, AT5G24430, AT1G65710, ACS2, AT5G02385, AT2G44370, AT1G43883, AT4G03827, UMAMIT4, RPS5B, AT2G15045, AT2G37950, RR16, AT3G17265, AT4G14225, AT2G29160, AT2G38570, AT3G51090, TTG2,
AT2G35380, AT5G31804, BGLU7, IRX1, AT3G62529, AT4G27595, HO3, AT3G59480, NRPD1A, AT3G46570, AT5G44375, AT2G02770, TAPX, AT1G52370, AT4G06510, SCPL7, AT1G76590, AT1G04890, AT1G53630, AT3G14480, AT2G33710, AT5G44960, SDG21, AT1G34050, AT3G46170,
RK2, AT5G40000, AT1G54640, AT5G24200, AT5G16470, AT5G56061, AT2G40116, AT4G33060, AT3G32031, AT2G26390, IRX3, AT4G02320, AT2G44255, AT1G67570, AT1G20360, AT5G37250, AT5G67550, AT5G27889, AT3G30216, AT5G15120, AT3G13680, RIC5, AT5G11840, AT3G61300, PLT1,
AGP5, AT5G13140, CIPK22, AT3G45577, AT2G14370, AT3G59710, AT2G46140, AT5G59130, NF-YA8, AT1G64540, RRA2, AT2G05490, AT3G44840, NAC095, UGT73C6, AT2G27520, AT2G41945, AT5G47060, AT2G33370, GER3, AT1G63170, UGT72E1, AT4G12160, MYB62, NAC006,
AT5G22810, AT3G53680, AT3G14452, GME, AT1G08040, AT5G60530, NEK2, AT5G64450, AT1G42240, AT4G09360, AT1G78190, RWA4, AT3G19920, SNL2, BBX12, AT3G28330, AT3G18230, AT5G58640, AT3G27965, AT3G28705, UCC3, AT1G30455, AT4G33070, AT5G03020, AT5G51920,
AT1G63520, MYB50, LHCB2.1, PMT6, AT5G43400, HIPL2, iqd15, PTAC16, UMAMIT41, MRH1, AT5G41300, AT1G61460, AT5G61120, AT4G29030, AT2G03505, CYP86A1, AT1G48780, AT5G38130, AT3G51930, AT3G47410, AT1G49250, AT1G67020, AT5G62065, KT5, MUM2,
PUP2, AT1G20120, AT2G39855, AT5G59490, ABCC12, ATG2, AT3G49950, FAR5, AT2G03565, AT5G59790, AT4G26095, AT2G29220, AT5G45120, ATCHX1, AT4G00940, CYP96A2, AT5G01070, FAF2, AT2G13706, AT4G03285, GLTP1, AT4G33860, SPPL2, AT2G06885, AT5G03510,
LTI78, AT2G34010, AT5G67540, AT5G35370, HMA2, DIR6, AT1G20750, AT5G50290, HS1, SCRL27, AT1G50220, AT4G26830, AT5G18160, AT1G04470, AT1G34420, CLE26, FRO2, AUF1, AT2G04250, AT5G65500, ATBETAFRUCT4, HOL3, AT5G39861, AT4G17660, SK13,
AT1G19200, AT3G58020, PKR2, DPE1, NAC045, IMPA-5, AT5G54045, AT1G76290, AT4G27360, DOG1, GCT, AT2G19910, AT5G10690, AT2G33350, ABCE3, BAP2, AT1G71015, AT1G60590, ML4, AT4G05430, AT2G34240, AT5G38960, SBT4.13, RK3, AT3G01880,
AT3G07195, AT4G09450, PP2-A12, AT2G23755, AT1G78940, sks10, AT3G46385, AT3G18950, UGT73C1, AT1G28030, AIG1, PPC4, AT2G16367, AT1G35360, AT1G23810, SR1, AT3G59240, AT3G30805, ABCG2, AT3G55810, AGAL2, ABCG19, AT5G18910, AT1G55690, LBD15,
AT1G32880, GSTU6, AT3G23420, GLR2.7, AT2G05765, AT5G18090, AT1G53290, SCRL23, GRF8, AT5G35073, UGT73B5, MPK20, ZFP4, AT1G77570, AT5G60070, IMPA-8, AT5G44040, MIR164a, AT3G09830, CCR2, AT1G14780, AT5G14020, RTNLB3, AT5G48060, SK10,
AT1G30180, HMG2, DPMS3, TBL8, AT3G57710, GH9B16, CYP718, AT3G61330, AT3G22770, IAGLU, AT5G23920, AT2G43860, AT5G54375, AT3G44717, AGP1, AT2G14440, RR20, SAG13, SOBIR1, AT2G06950, GH9B18, ABCB17, AT4G00467, AT4G05265, AT1G64290,
AT5G67460, AT4G07516, WIH3, CYP82C2, AT1G68526, AT1G64620, AT1G27050, TPPI, DLAH, AT5G38570, AT1G31720, AT1G16560, AT1G75860, AT4G14240, IAA9, NPY5, AT5G26717, AT2G28390, AT4G15060, UGT74E2, AT3G53940, AT1G24250, NRAMP6, JAL34, LTA2,
AT2G14692, AT4G10540, AT1G23710, AT1G05320, AT3G53840, AT5G21940, AT3G07000, AT3G24250, ARO4, LPR2, emb2731, AT3G04150, VIM1, TBL3, AT2G44220, AT1G13640, RTL1, AT3G15770, CalS7, AT5G26080, PnsB1, ACT9, NTMC2T6.2, CA2, PIN3,
BAG2, AT1G78990, AT3G01085, AT5G61890, AT5G49420, AT2G05830, AT4G19420, AT3G42390, PERK5, AT1G48405, TPS11, AT5G37430, TUB8, ABCA10, AT1G02830, PUB23, CRK27, AT1G45688, AT1G17430, ZAT11, CYP71B32, AT3G06880, AT3G58250, CID3, BAT5,
AT4G10613, AT5G33421, PHYLLO, AT1G60240, B120, AT1G51120, AT1G32160, AT5G05280, EMB1923, UGE2, AT1G30670, AT5G31122, AT5G62730, AT3G13800, AT3G19330, AT5G23989, AT2G37660, KMS2, AT3G61920, AT5G40720, AT5G56570, CYP716A1, AT5G25400, TT12, AT3G43835,
AT1G20180, AT3G10240, AT2G32470, BSK2, AT2G31220, AT1G59660, CYCA3;3, SADHU3-2, AT5G18850, AT4G18870, AT2G20350, AT4G06497, WAG2, AT2G16380, AT1G59725, PYD4, MIR863, AT5G16280, AT5G45210, AT5G39470, ABCB21, SHH1, ARCK1, EGY1, AT1G31550,
AT5G11325, AT1G01980, TPS3, AT1G70820, AT1G14270, AT3G10350, RGTA2, NPQ4, AT4G27190, AT1G33710, CYP71B34, AT5G54145, SSL1, AT5G05180, AT5G64110, TMN6, AT4G15450, AT1G54035, PSBO1, LPLAT2, AT5G31637, AT3G07570, CRK18, AT3G62650, AT2G32070,
AT2G28200, AT3G28020, AT3G13130, FLA12, AT2G25040, AT3G50651, ABCA8, AT1G07160, ETR2, AT4G39020, AT3G49970, RUP1, MOS4, AT3G62336, AT5G44410, AT5G43870, CAO, AT1G13485, AT3G24200, AT4G29905, RALF1, AT3G46800, AT4G36790, AT1G14730, AT1G47625,
SULTR1;3, ACS7, AT1G55240, TOC33, AT4G16240, AT3G45390, BXL2, AT5G38250, PBD1, ORC4, AT3G05600, AT5G20370, BLH8, AT3G46280, AT2G36780, AT2G28690, AT4G14368, AT5G40050, AT5G53010, AT5G18310, CAX7, MAP65-8, AT5G24010, AT1G73160, AT5G06470,
AT1G20500, AT3G21210, AT3G63360, MRH6, PUM17, MLP168, AT5G01881, AT1G07615, 3BETAHSD/D1, SUS6, LACS2, LCR43, ACYB-2, HVA22J, MYR2, XBAT34, AT1G04910, DAA1, AT2G38150, AT3G29572, CYP96A8, AT2G26100, AT2G26780, AT4G22820, LEJ2,
PCAP1, AT1G51970, AT2G12650, RIC3, MYB15, AT2G29870, AT1G30170, AT5G35935, AT4G00530, FLA21, scpl28, AT5G60310, AGL55, AT1G60130, WRKY10, TPX1, sks8, MTPA1, AT4G26055, AT2G03550, AT2G29180, CFM3A, AT5G66670, AT1G22570, AT3G46360,
ASE3, EDF3, APA1, CHX16, AT3G42820, YUC3, AT1G34500, AT4G37235, MC5, PIN8, AT3G07620, AT5G21020, AT3G52320, AT4G08280, IDD2, AT1G69160, AT4G07670, ENODL4, AT2G34330, AT3G01311, AT1G35330, AT2G37820, AT5G28237, CYP94B1, PnsB2,
GIP1, AT1G43610, KNAT4, AOR, ARI10, AT3G19240, AT1G23830, VIM3, HLS1, AT5G55780, AT1G25400, AT5G25305, CLE16, CYP71B8, ALDH2B4, AT2G10710, AT5G09820, CYP71B23, BEE2, AT4G09540, AT1G20520, RAN1, AT1G65830, RVE2, OBP4,
FRS3, AT2G43150, EMB3143, AT1G28323, AT4G07896, ARC5, FUT4, CYC1BAT, ATM, ACHT3, BRG1, SEC6, AT1G76800, YKT61, AT1G10640, AT1G74360, AT1G51130, AT4G24140, AT1G61890, AT1G70209, WRKY31, AT3G43510, SCL14, LECRKA4.2, AT5G38344,
AT3G44262, QUA1, LCR11, AT3G53490, AT1G17910, CYP86C4, AT2G07213, ACR8, AT5G48690, GT18, AT1G04380, RLP55, ACT12, PMDH1, CAF1a, AT5G01880, LCR49, TBL33, UMAMIT30, AT4G31615, AT1G16515, AT1G74910, SQE3, AT1G20280, AT4G17210,
AT2G41480, AT3G15720, AT1G14340, AT3G33055, PTAC12, AT3G14320, AT1G70080, FRO1, MAC5C, AT4G06550, LOX6, CYP705A1, AT1G10980, MSL4, ARG1, MLP28, AT2G25605, AT1G73875, AT1G62190, AtATG18a, p24beta2, AT5G24915, AT1G16320, AT2G18150, AT3G28193,
AT2G32140, AGD1, VPS2.3, AT1G29720, UBC29, AT3G46840, RLK1, PAP15, AT5G07760, AT5G03990, CESA1, AT1G69840, TBL20, AT2G24920, AT1G69790, PIMT1, AT3G43522, AT4G09950, APX5, SUVH9, AT2G25975, GulLO6, PDLP7, EXO70B2, AT4G26770,
AT2G35900, OPT5, ERD1, TCH4, BBX30, AT4G12220, AT1G43910, AT2G12340, AT4G39955, AT3G56275, AT1G48250, AT4G10490, AT3G60560, GRH1, AT1G02650, AT1G57580, UGT75B2, AT4G12830, BHLH101, CDC20.4, ANAC026, IAA1, AT1G57850, EXO70D1, AT5G11242,
ProT3, AT5G44310, AT1G61050, AT5G27510, AT3G19010, TZP, AT2G40390, SYP43, AT3G18120, AT5G12090, IPT7, RLP12, AT5G03580, SYP131, GEX1, AT3G48760, AT1G33470, AT5G47900, AT1G51890, YSL7, WRKY29, AT4G34450, AT2G41150, RALFL5, CAB2,
LPP4, AT5G56040, LHCB2.3, AT3G50710, RBCS1A, DOF6, CBL3, AT3G07820, AT3G27090, AT4G22305, AT5G27945, AT3G60960, HT1, LOV1, CAM3, AT1G50450, ENODL18, UCC2, AT1G11145, FTSH6, AT1G30350, PSAT, GLR1.1, AT4G18340, AT5G22930,
AT1G61620, AT1G18470, AT1G14300, AT1G34160, AT4G02650, AT4G19360, IAA18, AT3G44940, ROPGEF8, AT3G60060, AT2G26695, ANNAT4, AT2G42470, NAPRT2, AT3G59070, IKU2, AT5G52355, AT3G04050, UBC17, TIL, LHW, AT5G23360, G18F, SGR9, AT5G34870,
CYP704B1, AT3G28600, AT5G45240, RTM3, LHCA4, MEE18, AT2G05320, sks14, CPT, AMT1;2, AT4G12740, AT2G25330, MIZ1, AT5G44550, AT2G44830, WAK3, RPI2, AT1G55030, AT3G44810, AT1G01570, ATSYTF, AT2G18370, AT5G45275, PRN, AT4G22265,
AT2G29780, AT5G55420, UBQ10, AT3G44620, AT4G32230, AT1G66010, CRD1, AT4G01380, AT5G65130, AT2G15760, AT5G38940, CLPP4, AT5G39480, AT1G52660, BZIP27, AT3G05905, AT4G33840, ATPP2-B3, AT1G60330, BZIP24, AT1G50070, AT3G24130, ADPG1, AT4G17470, CYP710A2,
ASL1, AT3G30839, PLDBETA2, AT3G23770, UGD1, AT4G19720, AT2G05518, CYP71B38, RIP5, AMY1, AT1G54070, AT2G21480, AT4G36520, TIP4;1, AT1G43030, AAT, AT1G03740, IBR1, DWF4, AT3G25290, AT2G01023, AT5G44562, PI, ETT, AT1G23200,
AT1G69080, AT4G36560, AT1G49750, AT4G28800, RIP4, AT5G62840, AT5G60520, AT3G26390, AT1G11770, AT4G22066, AT1G44160, AT5G61620, AT3G25572, AT5G62860, AT3G60090, UGE5, AT1G62870, PUM9, AT1G11810, AT1G05030, AT3G13700, AT1G62170, AT3G26910, AT3G01350, AT5G37490,
AT2G42550, AGP27, AT3G09550, AT2G42990, AT4G33150, AT3G47021, AT3G44370, AT5G48730, CPK18, BPS3, AT5G39870, CYP71B37, AT5G49280, AT1G51670, AT3G44005, AT4G14250, PER64, RLP7, PRK5, PMZ, AT2G03610, AT3G10680, AT4G33800, AT1G28040, AT1G26140,
AT5G60090, AT4G03620, AT2G16310, AT1G22550, AT4G09300, AT1G48060, CMPG1, AT2G36916, PAP28, AT1G52315, AT4G13530, AT3G19410, AT5G13380, AT5G25930, AT1G27170, AT2G37370, LBD38, AT1G79480, AT4G05260, AT5G42323, AT1G61270, AT4G08160, AT5G59050, KUP10, CAD1,
AT1G16225, AT1G65130, AT3G15330, AT2G34290, AFB5, AT5G61340, AT1G68440, AT3G46901, AT3G61390, AT1G69630, AT3G18845, AT3G26511, TPR12, AT3G33058, AT3G01270, VSR1, AT2G13420, AT5G26150, AT5G39540, AT1G63530, AT3G44100, GAE6, AT4G08895, AT5G37160, cPT4,
NAC007, CID5, MIOX2, CCX4, INP1, AT3G53140, AT5G17830, AT1G28860, CYP705A2, AT2G33420, ABCB19, AT3G53330, WAT1, AT2G25185, AT3G52460, UGT71C4, ARFA1D, AT3G11320, TTL4, FDM3, HAC1, NAC073, AVA-P4, AT5G28480, AT4G10660,
AT5G42930, bHLH11, FACE2, MBD3, PHB7, CRK24, AT4G20160, AT1G32910, AT3G55890, AT3G53270, AT5G35640, CYP86A2, MET18, CYP96A4, AT1G19086, AT5G41060, MYB76, AT3G49832, AT5G19095, cPT5, AT1G18871, AT5G22430, AT1G47265, AT3G19540, AT2G29800,
AT3G61280, HBI1, AT5G41490, ABCG5, AT1G37113, PLC1, AT1G67340, AT5G42010, AT2G14060, MIOX4, AT1G49110, AT1G64295, AT1G26320, AT1G43895, CRK36, SK42, AT3G15700, AT5G25840, AT2G17630, SNRK2-8, DCF, AT3G24260, C2, AXS2, ALDH3H1,
CYP76C6, MIR822, AT3G44091, AT2G18890, AT5G65990, AT3G28560, UGD2, AT1G61640, AT3G15490, AT1G17600, AT1G17780, GH9C2, AT4G30180, RLP2, AT1G29760, MSH6, APC1, AT1G25300, RKD4, AT4G01230, AT1G29450, AT2G13700, AT1G22200, XRN4, EXL7,
PTAC13, AT5G38390, CAT4, AT2G40990, GRP5, PUM13, AT2G22890, AT3G50280, emb2204, AT4G08800, AT3G01190, AT4G30030, UGT73B2, E13L3, AT1G77750, AT3G19320, HB-7, AT1G62680, AT2G03915, AT5G01150, AT4G26470, AT1G26690, CHX2, NSH4, OPT9,
GAMMA-VPE, DMS11, AT5G06740, AT3G51220, MEE66, HMGB1, AT4G00872, AT1G64330, AT1G30935, AT4G12334, AT5G49920, CYCD7;1, NF-YB12, CBF1, BBX9, AT5G27950, AT1G64180, PTEN1, TPPH, AT1G50330, AT1G76770, AT5G15110, AT1G33350, ROPGEF4, SECE1,
NAC093, PRXCB, MBD7, AT3G62380, GBF3, RXF26, AT4G38860, GSTU4, AT2G20910, AT5G57700, ATCHX13, AT5G13940, NAP12, AT1G21400, scpl33, AT4G35160, ZFP3, AT1G50100, AT4G14740, AT4G22490, AT1G78010, AT1G30910, AT5G41765, AT2G47310, AT3G19508,
NAC057, LUP5, AT5G52780, FAF1, AT4G06494, AT4G31080, AT3G30145, AT4G06646, AT2G40360, AT5G63630, AT1G52780, AT5G24570, CPK31, AT4G30910, MBD9, AT1G55770, UGT73C2, AT2G26240, AT3G11405, KCS13, MLO2, MCA2, HDG11, CYP78A9, AT5G57730,
AT5G34835, AT2G17760, AT5G27480, AKN2, AT5G42470, AT2G17210, AT1G49015, AT1G25240, AT2G23400, CYP710A1, AT5G49350, AT1G33840, AT4G27435, AT2G01820, TAR2, AT1G66780, AT5G41390, AT4G16050, ALS3, AT1G06148, AT3G46340, TTL1, AT5G48570, AT1G78140, AT3G10912,
SNC1, AT1G49975, GDI1, AT5G28935, AT5G26200, AT1G52140, FRO3, AT2G17050, AT1G49350, AT2G31040, AT1G79245, EXO70H3, RTFL18, AT1G29100, MKK8, IAA30, AT1G64800, AT5G28637, AT5G21900, NAKR3, AT1G36890, MIPS2, AT2G18721, CYP735A2, AT5G22550,
TPS21, AT4G06654, ELF5A-1, AT1G75180, AT5G33441, SYP73, AT2G13990, AT3G45680, AT3G06180, RTFL15, DXPS1, AT4G19112, AT2G01480, AT3G23870, AT3G02740, AT1G74820, AT3G42550, UMAMIT23, AT1G27000, AT2G16895, AT3G55930, AT5G46530, AT1G75720, NHX1, AT1G74770,
AT4G24973, AT5G46460, CRF3, AT2G47870, CAD5, AT4G30250, EMB1290, CYP79F1, AT1G52820, SUVH7, AT1G28260, AT5G27700, MYB28, IQD19, HAC2, AT1G28610, UMAMIT29, AT2G15670, CYCP2;1, AT3G50810, AT4G40070, LBD29, AT2G17723, AT3G20220, CIPK7,
ELP1, AT1G20925, AT3G13610, AT1G27670, AT1G14450, AT3G50900, AT3G60110, AT5G43211, AT5G16410, AT2G34170, AT1G48195, AT5G16730, AT5G54585, AT5G37450, AOX1A, AT2G15130, AT4G29710, GATL3, AT1G79620, AT5G01215, AT1G10380, AT5G25754, AT5G45280, AT1G61860, TLP-3,
AT5G47950, SRO4, WRKY48, AT2G25560, BNQ2, WNK2, MAA3, ARPC3, AT5G58820, NAC048, AT5G04310, LAC5, AT3G50270, CEL3, AT5G57820, GHS1, AT1G79150, SON1, AT1G09060, AT5G15000, AT1G70380, NDP1, AT3G50295, AT3G47030, AT3G45940,
TAF11b, AT5G66070, AT1G30050, AT1G51440, AT4G30240, FRO8, PIRL2, ABCA3, AT2G20080, AT2G24370, AT4G04690, AT3G23255, AT1G58170, AT5G42430, RABB1a, AT1G43835, AT1G28580, AT1G70630, AT2G43340, AP4.3A, CNGC7, AT5G35950, AT1G09400, AT3G45670, SNI1
